Organism: Mus musculus
Source: MSigDB 2026.2.Mm, GO molecular function

Members (11):
- Emilin1 (elastin microfibril interfacer 1)
- Itga1 (integrin alpha 1)
- Itga10 (integrin, alpha 10)
- Itga11 (integrin alpha 11)
- Itga2 (integrin alpha 2)
- Itga9 (integrin alpha 9)
- Itgb1 (integrin beta 1 (fibronectin receptor beta))
- Madcam1 (mucosal vascular addressin cell adhesion molecule 1)
- Plaur (plasminogen activator, urokinase receptor)
- Svep1 (sushi, von Willebrand factor type A, EGF and pentraxin domain containing 1)
- Vtn (vitronectin)

Set: GOMF_CELL_MATRIX_ADHESION_MEDIATOR_ACTIVITY
cell-matrix adhesion mediator activity
Exact source: GO:0098634
